Relations of Homo sapiens ZNF461 in curated interaction databases, through Pathway Commons

ZNF461 interacts with BRD1 (BioGRID) [PMID 31753913]; HDAC2 (BioGRID) [PMID 16595694]; HNRNPL (BioGRID) [PMID 28611215]; KRTAP10-3 (BioGRID) [PMID 25416956]; MDFI (IntAct/BioGRID) [PMID 32296183]; NDEL1 (IntAct) [PMID 31413325]; SF1 (BioGRID) [PMID 16595694]; TOX2 (HPRD) [PMID 14764631]; ZRANB1 (BioGRID) [PMID 35944360].